Relations of Homo sapiens GMCL2 in curated interaction databases, through Pathway Commons

GMCL2 interacts with ADAMTSL4 (IntAct/BioGRID) [PMID 25416956]; APAF1 (BioGRID) [PMID 33961781]; BCL11A (IntAct/BioGRID) [PMID 25416956]; BDNF (IntAct) [PMID 32814053]; BHLHE40 (IntAct/BioGRID) [PMID 25416956]; CHCHD3 (IntAct/BioGRID) [PMID 21516116, 25416956]; CUL3 (BioGRID) [PMID 25011449]; DMWD (IntAct) [PMID 32814053]; DVL2 (BioGRID) [PMID 21516116]; FBXO7 (BioGRID) [PMID 27503909]; GAGE12B (IntAct/BioGRID) [PMID 25416956]; GAGE12C (IntAct/BioGRID) [PMID 25416956]; GAGE12D (IntAct/BioGRID) [PMID 25416956]; GAGE12E (IntAct/BioGRID) [PMID 25416956]; GAGE12F (BioGRID) [PMID 25416956]; GAGE12G (BioGRID) [PMID 25416956]; GAGE12I (IntAct/BioGRID) [PMID 25416956]; GAGE2D (IntAct/BioGRID) [PMID 16189514, 25416956]; GAGE5 (IntAct/BioGRID) [PMID 16189514, 21516116, 25416956]; GAGE7 (BioGRID) [PMID 25416956]; GAGE8 (IntAct/BioGRID) [PMID 16189514, 25416956]; GAPDH (IntAct) [PMID 32814053]; GMCL1 (IntAct/BioGRID) [PMID 21516116, 25416956, 33961781]; HNRNPM (IntAct/BioGRID) [PMID 25416956]; IKZF1 (IntAct/BioGRID) [PMID 21516116, 25416956].
GMCL2 interacts with JPH3 (IntAct) [PMID 32814053]; KAT5 (IntAct/BioGRID) [PMID 25416956]; LIMS3 (BioGRID) [PMID 25416956]; LIMS4 (IntAct/BioGRID) [PMID 25416956]; LMNA (IntAct) [PMID 32814053]; LZTS2 (IntAct/BioGRID) [PMID 25416956]; MAPRE2 (BioGRID) [PMID 33961781]; MEOX2 (IntAct/BioGRID) [PMID 25416956]; OXSR1 (BioGRID) [PMID 33961781]; PKMYT1 (BioGRID) [PMID 33961781]; RNF115 (BioGRID) [PMID 33961781]; SHQ1 (IntAct/BioGRID) [PMID 25416956]; SMYD4 (BioGRID) [PMID 33961781]; SPRED1 (IntAct) [PMID 32814053]; SPRTN (BioGRID) [PMID 33961781]; TRAF1 (IntAct/BioGRID) [PMID 25416956]; TRIM23 (IntAct/BioGRID) [PMID 25416956]; TSC1 (IntAct) [PMID 32814053]; UBB (BioGRID) [PMID 33961781]; UBE2I (BioGRID) [PMID 25416956]; UBE3A (BioGRID) [PMID 33961781]; UBL7 (BioGRID) [PMID 33961781]; UBXN1 (BioGRID) [PMID 33961781]; USHBP1 (IntAct/BioGRID) [PMID 25416956]; XAGE2 (IntAct/BioGRID) [PMID 25416956].